Organism: Canis lupus familiaris
Source: Gene Ontology annotations
Aspect: biological process
Evidence codes: IBA biological aspect of ancestor; IEA electronic annotation

Genes annotated directly: involved in, IBA (4):
LOC102156626, A0A8I3S1U9, LOC100855476, LOC490269

Genes annotated directly: involved in, IEA (5):
CD8A, NFKBIZ, JAG1, MYO1G, CD70

Further genes annotated to more specific terms (6):
- STX11 (syntaxin 11)
- SNAP23 (synaptosome associated protein 23)
- AIRE (autoimmune regulator)
- PRF1 (perforin 1)
- CTSH (cathepsin H)
- STXBP2 (syntaxin binding protein 2)

GO term: T cell mediated immunity
Any process involved in the carrying out of an immune response by a T cell.
Identifier: GO:0002456
Synonyms: T lymphocyte mediated immunity; T-cell mediated immunity; T-lymphocyte mediated immunity
Parent terms: is a lymphocyte mediated immunity; is a adaptive immune response based on somatic recombination of immune receptors built from immunoglobulin superfamily domains
Child terms with annotated genes: T cell mediated cytotoxicity (5); peripheral T cell tolerance induction (1)
